Organism: Homo sapiens
Source: Probes & Drugs

Targets (92):
- CYP2D6 (cytochrome P450 family 2 subfamily D member 6 (gene/pseudogene)): biochemical pActivity 4.5
- HPGD (15-hydroxyprostaglandin dehydrogenase): biochemical pActivity 5.1
- CACNA1C (calcium voltage-gated channel subunit alpha1 C): cellular pActivity 4.07
- GABRE (gamma-aminobutyric acid type A receptor subunit epsilon): biochemical pActivity 5.25
- MEN1 (menin 1): biochemical pActivity 4.53
- PRSS1 (serine protease 1): cellular pActivity 5.43
- XDH (xanthine dehydrogenase): inhibitor; biochemical pActivity 5.53
- PLK3 (polo like kinase 3): biochemical pActivity 4.4
- ABCB1 (ATP binding cassette subfamily B member 1): cellular pActivity 4.39
- GABRB1 (gamma-aminobutyric acid type A receptor subunit beta1): biochemical pActivity 5.25
- CDK1 (cyclin dependent kinase 1): biochemical pActivity 5.18
- PLK1 (polo like kinase 1): biochemical pActivity 5.05
- CREB1 (cAMP responsive element binding protein 1): cellular pActivity 4.87
- THRB (thyroid hormone receptor beta): biochemical pActivity 4.35
- GABRB3 (gamma-aminobutyric acid type A receptor subunit beta3): biochemical pActivity 5.25
- ALDH1A1 (aldehyde dehydrogenase 1 family member A1): biochemical pActivity 4.88
- CSNK2A3 (casein kinase 2 alpha 3): biochemical pActivity 5.0
- KDM1A (lysine demethylase 1A): biochemical pActivity 4.9
- LEF: biochemical pActivity 5.4
- GABRA5 (gamma-aminobutyric acid type A receptor subunit alpha5): biochemical pActivity 5.25
- DYRK1A (dual specificity tyrosine phosphorylation regulated kinase 1A): biochemical pActivity 4.84
- GABRA1 (gamma-aminobutyric acid type A receptor subunit alpha1): biochemical pActivity 5.25
- YES1 (YES proto-oncogene 1, Src family tyrosine kinase): biochemical pActivity 5.48
- HSD17B10 (hydroxysteroid 17-beta dehydrogenase 10): biochemical pActivity 5.6
- GABRQ (gamma-aminobutyric acid type A receptor subunit theta): biochemical pActivity 5.25
- GLO1 (glyoxalase I): inhibitor; biochemical pActivity 4.96
- CCNB1 (cyclin B1): biochemical pActivity 5.18
- KDM4E (lysine demethylase 4E): biochemical pActivity 5.44
- PRSS3 (serine protease 3): cellular pActivity 5.43
- FFP: biochemical pActivity 4.75
- ALOX15 (arachidonate 15-lipoxygenase): biochemical pActivity 5.7
- HDAC6 (histone deacetylase 6): biochemical pActivity 5.92
- GRK6 (G protein-coupled receptor kinase 6): biochemical pActivity 5.06
- SNCA (synuclein alpha): cellular pActivity 5.09
- APEX1 (apurinic/apyrimidinic endodeoxyribonuclease 1): biochemical pActivity 6.2
- FBP1 (fructose-bisphosphatase 1): biochemical pActivity 4.54
- GABRG3 (gamma-aminobutyric acid type A receptor subunit gamma3): biochemical pActivity 5.25
- AURKB (aurora kinase B): biochemical pActivity 5.39
- GABRG2 (gamma-aminobutyric acid type A receptor subunit gamma2): biochemical pActivity 5.25
- GABRA3 (gamma-aminobutyric acid type A receptor subunit alpha3): biochemical pActivity 5.25
- BLM (BLM RecQ like helicase): biochemical pActivity 5.0
- GABRP (gamma-aminobutyric acid type A receptor subunit pi): biochemical pActivity 5.25
- TNF (tumor necrosis factor): inhibitor
- HBB (hemoglobin subunit beta): biochemical pActivity 4.5
- CSNK2A1 (casein kinase 2 alpha 1): biochemical pActivity 5.0
- FTO (FTO alpha-ketoglutarate dependent dioxygenase): biochemical pActivity 4.77
- CYP2C9 (cytochrome P450 family 2 subfamily C member 9): biochemical pActivity 5.3
- FBXO3 (F-box protein 3): biochemical pActivity 5.1
- CYP1A2 (cytochrome P450 family 1 subfamily A member 2): biochemical pActivity 6.3
- ALOX15B (arachidonate 15-lipoxygenase type B): biochemical pActivity 4.15; cellular pActivity 6.58
- KMT2A (lysine methyltransferase 2A): biochemical pActivity 4.53
- MAPT (microtubule associated protein tau): biochemical pActivity 4.75
- DXR: biochemical pActivity 5.66
- RORC (RAR related orphan receptor C): biochemical pActivity 4.62
- S: cellular pActivity 4.29
- CYP2C19 (cytochrome P450 family 2 subfamily C member 19): biochemical pActivity 5.3
- GABRB2 (gamma-aminobutyric acid type A receptor subunit beta2): biochemical pActivity 5.25
- PTGS1 (prostaglandin-endoperoxide synthase 1): biochemical pActivity 4.3
- RECQL (RecQ like helicase): biochemical pActivity 4.8
- TP53 (tumor protein p53): biochemical pActivity 5.8
- CYP1A1 (cytochrome P450 family 1 subfamily A member 1): biochemical pActivity 5.91
- NR3C1 (nuclear receptor subfamily 3 group C member 1): biochemical pActivity 4.72
- ALOX12 (arachidonate 12-lipoxygenase, 12S type): biochemical pActivity 5.8
- CYP1B1 (cytochrome P450 family 1 subfamily B member 1): biochemical pActivity 6.58
- POLH (DNA polymerase eta): biochemical pActivity 4.93
- SELL (selectin L): inhibitor
- GABRA2 (gamma-aminobutyric acid type A receptor subunit alpha2): biochemical pActivity 5.25
- HDAC1 (histone deacetylase 1): biochemical pActivity 4.33
- PRSS2 (serine protease 2): cellular pActivity 5.43
- CSNK2B (casein kinase 2 beta): biochemical pActivity 5.0
- CSNK2A2 (casein kinase 2 alpha 2): biochemical pActivity 5.0
- CYP3A4 (cytochrome P450 family 3 subfamily A member 4): biochemical pActivity 4.5; cellular pActivity 5.04
- GABRA4 (gamma-aminobutyric acid type A receptor subunit alpha4): biochemical pActivity 5.25
- SMN1 (survival of motor neuron 1, telomeric): biochemical pActivity 4.9
- HDAC8 (histone deacetylase 8): biochemical pActivity 5.4
- PGR (progesterone receptor): biochemical pActivity 4.82
- PTPRS (protein tyrosine phosphatase receptor type S): biochemical pActivity 4.99
- REP: biochemical pActivity 6.03; cellular pActivity 5.77
- PDGFB (platelet derived growth factor subunit B): biochemical pActivity 4.28; cellular pActivity 4.46
- GABRA6 (gamma-aminobutyric acid type A receptor subunit alpha6): biochemical pActivity 5.25
- ALOX5 (arachidonate 5-lipoxygenase): inhibitor; biochemical pActivity 6.07
- GAPDH (glyceraldehyde-3-phosphate dehydrogenase): biochemical pActivity 4.36
- PTGS2 (prostaglandin-endoperoxide synthase 2): biochemical pActivity 4.3
- PREP (prolyl endopeptidase): inhibitor; biochemical pActivity 4.44
- UGT1A1 (UDP glucuronosyltransferase family 1 member A1): cellular pActivity 5.26
- GPR35 (G protein-coupled receptor 35): cellular pActivity 4.64
- HSD17B3 (hydroxysteroid 17-beta dehydrogenase 3): biochemical pActivity 5.03
- GABRG1 (gamma-aminobutyric acid type A receptor subunit gamma1): biochemical pActivity 5.25
- GABRD (gamma-aminobutyric acid type A receptor subunit delta): biochemical pActivity 5.25
- SELP (selectin P): inhibitor
- L3MBTL1 (L3MBTL histone methyl-lysine binding protein 1): biochemical pActivity 4.8
- OLR1 (oxidized low density lipoprotein receptor 1): biochemical pActivity 4.66

Compound: BAICALEIN
